Gene list: TG(22:0/20:1(11Z)/18:4(6Z,9Z,12Z,15Z))
Species: Homo sapiens
Database: Harmonizome dataset HMDB Metabolites of Enzymes
Link: http://www.hmdb.ca/metabolites/HMDB46550
Set type: metabolite
Association: protein-metabolite associations by manual literature curation
Measurement: association by literature curation

Genes (34):
APOA1, APOA4, APOA5, APOB, APOC3, APOE, CD36, CEL, CES1, CETP, CPT1A, CPT1B, CPT2, DGAT1, DGAT2, LIPA, LIPC, LIPE, LIPF, LIPG, LPL, MGLL, MOGAT1, MOGAT2, MOGAT3,
MTTP, P4HB, PLB1, PNLIP, PNLIPRP1, PNLIPRP2, PNPLA3, PNPLA4, SLC27A1
